Transcription factor: SRC (SRC proto-oncogene, non-receptor tyrosine kinase) (part 2 of 2)
Species: Homo sapiens
Database: TFLink, small- and large-scale evidence

Targets, continued:
NAB2, NABP1, NABP2, NACA, NACC1, NADK2, NADSYN1, NAE1, NAGK, NAGLU, NAGPA, NAIF1, NANOS3, NANS, NAP1L4, NAPA, NAPB, NAPEPLD, NARF, NARS2, NAT10, NAT8, NAT9, NATD1, NAV2,
NAXD, NAXE, NBAS, NBN, NBPF1, NCAPD2, NCAPG, NCAPG2, NCBP2, NCBP2AS2, NCBP2L, NCBP3, NCEH1, NCF2, NCLN, NCOA1, NCOA2, NCOA4, NCOA5, NCOA7, NCOR1, NCOR2, NCSTN, NDC1, NDE1,
NDEL1, NDFIP1, NDOR1, NDRG1, NDRG3, NDST1, NDST2, NDUFA10, NDUFA11, NDUFA12, NDUFA13, NDUFA2, NDUFA3, NDUFAB1, NDUFAF1, NDUFAF3, NDUFAF4, NDUFAF5, NDUFAF7, NDUFAF8, NDUFB10, NDUFB3, NDUFB6, NDUFB7, NDUFC2,
NDUFC2-KCTD14, NDUFS1, NDUFS2, NDUFS3, NDUFS4, NDUFS5, NDUFS7, NDUFV1, NDUFV2, NDUFV3, NECAB3, NECAP1, NECAP2, NEDD4L, NEDD8, NEDD8-MDP1, NEK11, NEK4, NEK5, NEK6, NEK7, NEK9, NELFA, NELFB, NELFE,
NEMF, NEMP1, NENF, NES, NET1, NEU3, NEURL2, NEURL3, NFAT5, NFATC2IP, NFE2L1, NFE2L2, NFIB, NFIC, NFKB1, NFKB2, NFKBIA, NFKBIB, NFKBID, NFKBIE, NFKBIL1, NFKBIZ, NFS1, NFX1, NFXL1,
NFYA, NFYB, NFYC, NGDN, NGEF, NGLY1, NGRN, NHEJ1, NHERF2, NHLRC2, NHP2, NIBAN2, NICN1, NIF3L1, NIFK, NINJ1, NINL, NIP7, NIPA2, NIPBL, NIPSNAP2, NKAP, NKAPD1, NKIRAS1, NKPD1,
NLGN2, NLRP3, NME1, NME2, NME6, NME7, NME9, NMNAT1, NMT1, NNMT, NOB1, NOC3L, NOC4L, NOCT, NOG, NOL10, NOL11, NOL12, NOL3, NOL4L, NOL7, NOL8, NOL9, NOLC1, NOP10,
NOP14, NOP16, NOP53, NOP56, NOP58, NOP9, NOS3, NOSIP, NOTCH1, NOTUM, NOXA1, NPAS1, NPDC1, NPEPL1, NPEPPS, NPHP1, NPHP4, NPL, NPLOC4, NPRL2, NPTN, NPW, NQO1, NR1D1, NR1D2,
NR1H2, NR1H3, NR2C1, NR3C1, NR4A2, NR6A1, NRBF2, NRBP1, NRDE2, NREP, NRL, NRP1, NRP2, NRSN2, NSA2, NSFL1C, NSG2, NSL1, NSMAF, NSMCE4A, NSUN2, NSUN4, NSUN5, NSUN6, NT5C,
NT5C2, NT5DC2, NT5DC3, NT5E, NTAN1, NTHL1, NTMT1, NTPCR, NUAK1, NUBP1, NUBP2, NUCB1, NUDCD1, NUDCD3, NUDT12, NUDT13, NUDT15, NUDT16, NUDT16L1, NUDT19, NUDT2, NUDT21, NUDT3, NUDT5, NUF2,
NUFIP1, NUMA1, NUMB, NUP107, NUP153, NUP155, NUP205, NUP214, NUP35, NUP37, NUP42, NUP43, NUP54, NUP85, NUP98, NUS1, NUTF2, NUTM1, NVL, NWD1, NXN, NXPE3, NXT1, NXT2, OAF,
OARD1, OAT, OAZ1, OAZ3, OCEL1, ODAD1, ODAD3, ODAD4, ODF2, ODF2L, ODR4, OGA, OGFOD1, OGFOD2, OGFOD3, OGFRL1, OGG1, OGT, OLAH, OLFM1, OLFM2, OMA1, OPA1, OPA3, OPHN1,
OPLAH, ORC1, ORC3, ORC4, ORMDL3, OSBP, OSBP2, OSBPL10, OSBPL11, OSBPL2, OSBPL3, OSBPL6, OSBPL7, OSBPL8, OSBPL9, OSCAR, OSCP1, OSGEPL1, OSMR, OST4, OSTM1, OTOF, OTUB1, OTUD3, OTUD4,
OTUD5, OTUD7B, OTULIN, OVCA2, OXA1L, OXNAD1, OXSM, OXT, P2RY6, P4HA2, P4HB, P4HTM, PA2G4, PAAF1, PAAT, PABIR1, PABPC1, PABPC1L, PABPC4, PABPN1, PACSIN2, PADI4, PAF1, PAFAH1B1, PAFAH1B2,
PAFAH1B3, PAFAH2, PAGR1, PAICS, PAIP2, PAIP2B, PAK1, PAK1IP1, PALB2, PALLD, PALM, PALS1, PAM, PAN2, PANK1, PANK2, PANK3, PANK4, PANX1, PAPLN, PAPOLA, PAPSS2, PARG, PARK7, PARL,
PARN, PARP2, PARP3, PARP4, PARP9, PARPBP, PARVA, PASK, PATL1, PATL2, PAX8, PAXX, PC, PCBD2, PCBP1, PCBP2, PCBP3, PCCB, PCDH1, PCDH12, PCDHGA1, PCDHGB7, PCED1A, PCGF6, PCID2,
PCIF1, PCLAF, PCLO, PCM1, PCMT1, PCNA, PCNP, PCNX1, PCNX3, PCNX4, PCOLCE, PCSK6, PCTP, PCYT1A, PDAP1, PDCD11, PDCD1LG2, PDCD2, PDCD4, PDCD5, PDCD6, PDCD6IP, PDCD7, PDCL3, PDE12,
PDE2A, PDE4A, PDE4C, PDE6D, PDHX, PDIA4, PDIA5, PDK2, PDLIM1, PDLIM2, PDLIM7, PDPK1, PDRG1, PDS5A, PDS5B, PDSS1, PDSS2, PDXDC1, PDXK, PDZD11, PDZD4, PDZD7, PDZD9, PDZK1, PEDS1,
PEDS1-UBE2V1, PEF1, PELI1, PEMT, PEPD, PER1, PER2, PERP, PES1, PET100, PEX1, PEX10, PEX11G, PEX12, PEX13, PEX16, PEX26, PEX3, PEX39, PEX6, PFAS, PFDN4, PFDN6, PFKFB3, PFKM,
PFN1, PFN4, PGAM1, PGAM5, PGAP2, PGAP3, PGAP4, PGBD2, PGBD3, PGBD4, PGGT1B, PGK1, PGLYRP2, PGM2L1, PGP, PGS1, PHACTR1, PHACTR4, PHAX, PHB1, PHB2, PHC2, PHF1, PHF12, PHF13,
PHF14, PHF19, PHF20L1, PHF21A, PHF23, PHF3, PHF5A, PHF7, PHIP, PHKA2, PHKB, PHKG2, PHLDA1, PHLDB1, PHLDB2, PHOSPHO2, PHRF1, PHTF1, PHYH, PI4KA, PI4KB, PIAS1, PIAS3, PICALM, PIDD1,
PIERCE2, PIF1, PIGC, PIGG, PIGL, PIGM, PIGQ, PIGS, PIGT, PIGU, PIGW, PIH1D1, PIH1D2, PIK3CB, PIK3CD, PIK3R2, PIKFYVE, PIM1, PIM3, PIMREG, PIN4, PIP4K2B, PIP4P1, PIP4P2, PIP5KL1,
PIPOX, PITPNA, PITPNC1, PITPNM1, PITPNM2, PITPNM3, PIWIL4, PJA2, PKD1, PKD1L2, PKD2, PKM, PKNOX1, PKP3, PKP4, PLA2G4D, PLA2G6, PLAA, PLAAT3, PLAC9, PLAT, PLAU, PLAUR, PLCD3, PLCG1,
PLD2, PLD3, PLD6, PLEC, PLEKHA1, PLEKHA3, PLEKHA4, PLEKHA8, PLEKHG2, PLEKHG3, PLEKHG4, PLEKHG4B, PLEKHH1, PLEKHH3, PLEKHJ1, PLEKHM1, PLEKHM3, PLEKHO1, PLK3, PLK4, PLLP, PLOD2, PLRG1, PLS1, PLS3,
PLSCR1, PLXDC1, PLXNA2, PLXNA4, PLXNB1, PMAIP1, PMEPA1, PML, PMM2, PMP22, PMS2, PMVK, PNISR, PNKD, PNKP, PNN, PNO1, PNP, PNPLA4, PNPLA6, PNPLA8, PNPO, PNRC1, PNRC2, POC1A,
POC1B, POC5, POGLUT1, POGLUT2, POGZ, POLA2, POLB, POLD1, POLD3, POLD4, POLDIP2, POLDIP3, POLE, POLE2, POLE3, POLE4, POLG, POLG2, POLH, POLK, POLL, POLM, POLR1A, POLR1B, POLR1C,
POLR1E, POLR1G, POLR2A, POLR2B, POLR2C, POLR2E, POLR2G, POLR2H, POLR2I, POLR2K, POLR2M, POLR3A, POLR3B, POLR3C, POLR3D, POLR3E, POLR3F, POLR3G, POLRMT, POM121, POM121C, POMK, POMP, POMT2, POP4,
POP5, POR, POT1, POU3F2, PPA1, PPAN, PPARA, PPARD, PPAT, PPCDC, PPDPF, PPEF1, PPFIA3, PPFIBP2, PPIB, PPIC, PPID, PPIE, PPIG, PPIH, PPIL2, PPIL3, PPIL4, PPIL6, PPIP5K2,
PPM1A, PPM1D, PPM1G, PPM1J, PPM1L, PPM1M, PPME1, PPOX, PPP1CA, PPP1CB, PPP1CC, PPP1R11, PPP1R12B, PPP1R12C, PPP1R13L, PPP1R14B, PPP1R16A, PPP1R35, PPP1R37, PPP1R3E, PPP1R42, PPP1R7, PPP1R8, PPP2CA, PPP2R1A,
PPP2R3C, PPP2R5B, PPP2R5E, PPP3CB, PPP3R1, PPP4C, PPP4R3A, PPP4R3B, PPP5D1P, PPP6C, PPP6R1, PPP6R3, PPRC1, PPT2, PRADC1, PRCC, PRCD, PRCP, PRDM10, PRDM4, PRDM5, PRDX1, PRDX5, PRDX6, PREB,
PREPL, PRH1, PRICKLE4, PRIM1, PRIM2, PRKAB1, PRKAB2, PRKACA, PRKAG1, PRKAG2, PRKCE, PRKCH, PRKCI, PRKCSH, PRKD3, PRKDC, PRKRIP1, PRM3, PRMT1, PRMT2, PRMT3, PRMT7, PRMT9, PRNP, PRNT,
PROB1, PROP1, PRORP, PROSER3, PRP4K, PRPF18, PRPF19, PRPF3, PRPF31, PRPF38A, PRPF4, PRPF40B, PRPF6, PRPF8, PRPSAP1, PRPSAP2, PRR11, PRR14, PRR3, PRR4, PRR7, PRRC2A, PRRG2, PRRT1, PRSS27,
PRUNE1, PRXL2B, PSCA, PSD3, PSEN1, PSG4, PSG6, PSMA1, PSMA2, PSMA3, PSMA6, PSMA7, PSMB1, PSMB3, PSMB4, PSMB5, PSMB6, PSMB7, PSMB8, PSMB9, PSMC2, PSMC3, PSMC3IP, PSMC4, PSMC5,
PSMD1, PSMD10, PSMD11, PSMD12, PSMD13, PSMD14, PSMD2, PSMD3, PSMD4, PSMD5, PSMD7, PSMD8, PSMD9, PSME3, PSMF1, PSMG2, PSMG3, PSRC1, PSTK, PTAFR, PTAR1, PTBP1, PTBP2, PTBP3, PTCD1,
PTCD2, PTCD3, PTCH1, PTDSS2, PTEN, PTGER1, PTGER4, PTGES2, PTGES3L, PTGR1, PTK2, PTK2B, PTK6, PTK7, PTMA, PTP4A2, PTPA, PTPN1, PTPN11, PTPN14, PTPN18, PTPN21, PTPN22, PTPN23, PTPN4,
PTPRA, PTPRE, PTPRH, PTPRM, PTPRS, PTRH1, PTRH2, PTRHD1, PTS, PUF60, PUM2, PUM3, PURA, PURB, PUS10, PUS3, PUS7L, PWP1, PXDN, PXK, PXMP2, PXN, PXT1, PXYLP1, PYCR2,
PYGB, PYGO2, PYROXD1, PYROXD2, PYURF, QNG1, QRSL1, QSER1, QTMAN, QTRT1, QTRT2, R3HCC1L, R3HDM1, RAB10, RAB11A, RAB11B, RAB11FIP2, RAB11FIP5, RAB13, RAB18, RAB1A, RAB1B, RAB29, RAB2B, RAB30,
RAB31, RAB35, RAB37, RAB39A, RAB3IL1, RAB3IP, RAB40C, RAB43, RAB4B, RAB5A, RAB5C, RAB5IF, RAB6A, RAB7A, RAB8B, RABAC1, RABEP2, RABEPK, RABGEF1, RABGGTB, RABL2A, RAC1, RACGAP1, RACK1, RAD1,
RAD18, RAD21, RAD23A, RAD51, RAD51AP1, RAD51B, RAD51C, RAD51D, RAD9A, RAET1E, RAG1, RAI1, RALBP1, RALGAPB, RALGDS, RALY, RAMAC, RANBP1, RANBP10, RANBP2, RANBP9, RANGAP1, RAP1B, RAP2B, RAPGEF3,
RAPGEF4, RAPGEFL1, RAPH1, RARA, RARB, RARS1, RARS2, RASA1, RASD1, RASGRF1, RASSF4, RAVER1, RB1, RBBP4, RBBP5, RBBP6, RBBP9, RBCK1, RBIS, RBKS, RBL1, RBL2, RBM14, RBM17, RBM18,
RBM19, RBM22, RBM25, RBM28, RBM3, RBM39, RBM41, RBM42, RBM48, RBM4B, RBM5, RBM6, RBM7, RBM8A, RBMS1, RBMS3, RBPJ, RBSN, RC3H2, RCAN1, RCBTB1, RCBTB2, RCCD1, RCE1, RCOR1,
RCOR3, RDH10, RDH14, RDX, RECQL, RECQL5, REEP2, REEP5, RELA, RELL1, RELT, RENBP, REPS1, RER1, RERE, RESF1, RETREG2, RETSAT, REV1, REV3L, REXO1, REXO2, REXO4, REXO5, RFC2,
RFC4, RFC5, RFFL, RFLNA, RFNG, RFWD3, RFX1, RFX2, RFX5, RFXANK, RGL2, RGMB, RGP1, RGS10, RGS19, RGS20, RGS5, RGS9, RHBDD1, RHBDD2, RHBDD3, RHBDF2, RHEB, RHOB, RHOBTB3,
RHOC, RHOF, RHOJ, RHOT2, RHPN2, RIC8A, RIC8B, RIF1, RIGI, RILP, RILPL1, RIMKLB, RIMOC1, RIN1, RIOK1, RIOK2, RIOK3, RIOX1, RIPK4, RIT1, RLF, RLIG1, RLIM, RMDN2, RMDN3,
RMND1, RMND5B, RMP64, RNASE11, RNASE4, RNASEH1, RNASEH2A, RNASEH2B, RNASEH2C, RNASEK, RNASEK-C17orf49, RNASEL, RND3, RNF10, RNF113A, RNF115, RNF121, RNF123, RNF14, RNF141, RNF145, RNF166, RNF167, RNF168, RNF169,
RNF181, RNF185, RNF187, RNF19A, RNF2, RNF20, RNF212, RNF216, RNF217, RNF24, RNF25, RNF38, RNF41, RNF6, RNF7, RNFT1, RNFT2, RNH1, RNPEP, RO60, ROBO3, ROCK2, ROM1, ROMO1, RPA1,
RPA2, RPAP1, RPE, RPF1, RPF2, RPGRIP1L, RPH3AL, RPIA, RPL10, RPL10A, RPL11, RPL12, RPL13, RPL15, RPL18, RPL18A, RPL22, RPL23, RPL23A, RPL24, RPL26, RPL26L1, RPL27, RPL27A, RPL29,
RPL3, RPL31, RPL32, RPL34, RPL35, RPL35A, RPL36, RPL36A, RPL36A-HNRNPH2, RPL36AL, RPL37, RPL38, RPL4, RPL5, RPL6, RPL7, RPL7L1, RPL8, RPL9, RPLP0, RPLP2, RPN1, RPP14, RPP30, RPP38,
RPP40, RPRD1B, RPRD2, RPS11, RPS12, RPS13, RPS14, RPS15, RPS17, RPS18, RPS19, RPS19BP1, RPS2, RPS20, RPS21, RPS23, RPS24, RPS25, RPS26, RPS27, RPS27A, RPS27L, RPS29, RPS3, RPS3A,
RPS5, RPS6KA2, RPS6KA4, RPS6KB1, RPS6KB2, RPS6KC1, RPS6KL1, RPS7, RPS9, RPUSD2, RPUSD4, RRAGA, RRAS, RRAS2, RRBP1, RRM1, RRM2B, RRN3, RRP12, RRP15, RRP1B, RRP36, RRP7A, RRP8, RRP9,
RRS1, RSBN1, RSF1, RSL1D1, RSL24D1, RSPH3, RSRC2, RSRP1, RSU1, RTEL1, RTEL1-TNFRSF6B, RTF2, RTKN, RTN4IP1, RTRAF, RTTN, RUBCN, RUBCNL, RUFY2, RUMY1, RUMY2, RUNDC1, RUNX1, RUNX3, RUSC1,
RUSC2, RUSF1, RUVBL1, RUVBL2, RWDD1, RWDD2B, RXFP4, RXRB, RXYLT1, RYBP, RYK, S100A1, S100A10, S100A11, S100A13, S100A2, S100A3, S100A4, S100PBP, SAC3D1, SACK1E, SACK1G, SACM1L, SAFB, SAMD10,
SAMD11, SAMD13, SAMD4A, SAMD4B, SAMD8, SAMM50, SAP30, SAP30BP, SAP30L, SAR1A, SAR1B, SART1, SART3, SAT2, SAV1, SAXO1, SAXO2, SAXO4, SAXO5, SAYSD1, SBDS, SBNO1, SBNO2, SCAF1, SCAF11,
SCAF8, SCAMP1, SCAMP3, SCAMP4, SCAP, SCARB1, SCG5, SCN5A, SCNM1, SCNN1A, SCO1, SCOC, SCP2, SCRIB, SCRN2, SCRN3, SCYL1, SCYL3, SDAD1, SDC1, SDCCAG8, SDE2, SDHAF1, SDHAF2, SDHAF3,
SDHD, SDR39U1, SEC11A, SEC13, SEC14L1, SEC14L2, SEC22B, SEC23A, SEC23B, SEC23IP, SEC24A, SEC24B, SEC24C, SEC31A, SEC31B, SEC61A1, SEC61B, SEC63, SECISBP2, SEL1L, SELENOH, SELENOI, SELENOK, SELPLG, SEMA3B,
SEMA4C, SENP1, SENP5, SENP7, SEPTIN1, SEPTIN6, SEPTIN7, SEPTIN9, SERBP1, SERF2, SERHL2, SERINC2, SERINC3, SERINC4, SERINC5, SERP1, SERPINA1, SERPINB6, SERPINE1, SERPINH1, SERTAD2, SERTAD3, SESN1, SESN2, SETD1A,
SETD2, SETD5, SETDB1, SETDB2, SETMAR, SETX, SEZ6L2, SF3A1, SF3A2, SF3A3, SF3B1, SF3B2, SF3B5, SF3B6, SFMBT1, SFR1, SFSWAP, SFT2D1, SFT2D3, SFXN2, SFXN5, SGF29, SGK3, SGMS1, SGMS2,
SGO1, SGO2, SGPL1, SGPP1, SGSM2, SGSM3, SGTA, SH2B1, SH2B3, SH2D2A, SH2D5, SH2D6, SH3BGR, SH3BP2, SH3BP4, SH3BP5L, SH3GL1, SH3GLB1, SH3RF2, SH3TC1, SHARPIN, SHBG, SHC1, SHF, SHISA5,
SHKBP1, SHLD1, SHLD2, SHLD3, SHMT1, SHMT2, SHOC2, SHPK, SHPRH, SHQ1, SHROOM2, SHTN1, SIAE, SIAH2, SIGIRR, SIGLEC15, SIK2, SIKE1, SIL1, SIN3B, SIPA1, SIPA1L1, SIPA1L3, SIRAL1, SIRAL2,
SIRT1, SIRT2, SIRT3, SIRT4, SIRT6, SIRT7, SIVA1, SKA1, SKA2, SKI, SKIC2, SKIC3, SKIC8, SKP1, SKP2, SLBP, SLC10A3, SLC12A2, SLC12A5, SLC12A6, SLC12A8, SLC16A5, SLC17A9, SLC19A2, SLC1A5,
SLC20A1, SLC20A2, SLC22A15, SLC22A16, SLC22A3, SLC22A4, SLC24A1, SLC25A11, SLC25A12, SLC25A15, SLC25A16, SLC25A17, SLC25A19, SLC25A25, SLC25A28, SLC25A3, SLC25A32, SLC25A36, SLC25A37, SLC25A39, SLC25A40, SLC25A42, SLC25A44, SLC25A45, SLC25A46,
SLC25A53, SLC26A6, SLC27A1, SLC27A5, SLC29A1, SLC2A4, SLC30A1, SLC30A6, SLC31A2, SLC33A1, SLC33A2, SLC35A1, SLC35A3, SLC35A4, SLC35A5, SLC35B1, SLC35B2, SLC35B4, SLC35E1, SLC35E2B, SLC35F2, SLC35F5, SLC35F6, SLC35G2, SLC35H1,
SLC36A1, SLC37A2, SLC38A2, SLC38A6, SLC38A7, SLC38A9, SLC39A1, SLC39A10, SLC39A11, SLC39A13, SLC39A3, SLC39A7, SLC39A9, SLC3A2, SLC43A3, SLC44A1, SLC45A4, SLC47A1, SLC48A1, SLC49A3, SLC4A1AP, SLC4A2, SLC4A5, SLC4A7, SLC50A1,
SLC52A2, SLC5A6, SLC60A2, SLC68A1, SLC6A6, SLC7A5, SLC7A6, SLC7A6OS, SLC7A7, SLC8B1, SLC9A1, SLC9A6, SLC9A8, SLC9B1, SLCO4A1, SLF1, SLF2, SLIRP, SLMAP, SLX4IP, SLX9, SMAD1, SMAD2, SMAD3, SMAD6,
SMAD7, SMAP1, SMARCA2, SMARCA4, SMARCA5, SMARCAL1, SMARCC2, SMARCD1, SMARCD2, SMARCE1, SMC2, SMC3, SMC4, SMC5, SMC6, SMCR8, SMG1, SMG5, SMG6, SMG7, SMG8, SMIM10L1, SMIM13, SMIM19, SMIM20,
SMIM26, SMIM5, SMIM7, SMIM8, SMNDC1, SMPD2, SMPD3, SMPD4, SMU1, SMUG1, SMURF2, SMYD3, SMYD4, SMYD5, SNAI1, SNAI2, SNAP23, SNAP29, SNAP47, SNAPC3, SNAPC4, SNAPC5, SNAPIN, SNF8, SNIP1,
SNRNP200, SNRNP27, SNRNP35, SNRPA, SNRPA1, SNRPB, SNRPB2, SNRPC, SNRPD1, SNRPD3, SNRPE, SNRPF, SNRPG, SNTB2, SNTG2, SNW1, SNX1, SNX12, SNX13, SNX14, SNX15, SNX16, SNX17, SNX18, SNX19,
SNX2, SNX24, SNX27, SNX29, SNX3, SNX8, SOAT1, SOCS2, SOCS3, SOCS4, SOD2, SORBS1, SORBS3, SOS1, SOX6, SP1, SP110, SP140L, SP2, SP3, SP4, SP7, SPA17, SPAG1, SPAG16,
SPAG4, SPAG7, SPAG8, SPAG9, SPAST, SPATA13, SPATA17, SPATA2, SPATA20, SPATA31G1, SPATC1L, SPATS2, SPC25, SPCS1, SPCS2, SPDL1, SPDYC, SPECC1, SPECC1L, SPEF1, SPESP1, SPG7, SPHK1, SPHK2, SPICE1,
SPIN4, SPINT3, SPIRE2, SPMIP4, SPNS1, SPNS2, SPOCD1, SPOCK2, SPOP, SPPL2A, SPRED2, SPRING, SPRY2, SPRY4, SPRYD4, SPRYD7, SPSB2, SPSB3, SPTBN4, SPTLC1, SPTLC2, SRA1, SRBD1, SRCAP, SRD5A1,
SRD5A3, SREBF1, SREBF2, SREK1, SREK1IP1, SRF, SRFBP1, SRGAP2, SRGAP2C, SRGAP3, SRM, SRP14, SRP19, SRP54, SRP68, SRP9, SRPRA, SRRM1, SRRM5, SRSF1, SRSF10, SRSF11, SRSF2, SRSF4, SRSF5,
SRSF7, SRXN1, SS18L1, SSBP1, SSBP2, SSH1, SSNA1, SSPOP, SSR1, SSR2, SSR3, SSRP1, SSU72, ST13, ST3GAL1, ST3GAL2, ST3GAL3, STAB1, STAG1, STAM, STAM2, STAMBP, STAP2, STARD10, STARD3,
STAT1, STAT3, STAT6, STAU1, STAU2, STEAP3, STEEP1, STIL, STIM2, STING1, STIP1, STK10, STK11IP, STK17A, STK25, STK3, STK32C, STK35, STK36, STK4, STK40, STMN1, STMN3, STMP1, STOM,
STOML2, STPG1, STPG2, STRADB, STRIP1, STRN, STRN4, STT3B, STUB1, STX10, STX16, STX16-NPEPL1, STX18, STX1A, STX2, STX3, STX4, STX8, STXBP1, STXBP5, STYXL1, SUB1, SUCLA2, SUCLG1, SUDS3,
SUGCT, SUGP1, SUGT1, SULT2B1, SULT6B1, SUMF1, SUMO1, SUMO2, SUPT16H, SUPT3H, SUPT4H1, SUPT7L, SUPV3L1, SUSD1, SVIL, SWT1, SYDE1, SYF2, SYMPK, SYNCRIP, SYNE2, SYNJ2, SYNJ2BP, SYNJ2BP-COX16, SYNRG,
SYT12, SYT7, SYT8, SYTL2, SYVN1, SZRD1, SZT2, TAB2, TAB3, TACC1, TACC3, TACO1, TADA3, TAF11, TAF12, TAF13, TAF15, TAF1B, TAF1C, TAF5, TAF6, TAF6L, TAF8, TAFA2, TAGLN2,
TAMM41, TANK, TAOK2, TAOK3, TAP1, TARBP2, TARDBP, TARS1, TARS2, TARS3, TAS1R1, TAS2R14, TASOR, TATDN2, TATDN3, TAX1BP1, TBC1D10B, TBC1D13, TBC1D17, TBC1D19, TBC1D22A, TBC1D22B, TBC1D23, TBC1D31, TBC1D5,
TBC1D8, TBC1D8B, TBCB, TBCCD1, TBCD, TBCE, TBCK, TBK1, TBKBP1, TBL1X, TBL3, TBP, TBPL1, TBX6, TCEA1, TCEA2, TCEAL9, TCEANC2, TCERG1, TCF12, TCF3, TCF7, TCIRG1, TCOF1, TCP1,
TCP11L1, TCTN3, TDP1, TDP2, TDRD12, TDRD3, TDRD7, TDRKH, TEAD4, TECPR1, TECPR2, TEDC1, TEFM, TEN1, TENM3, TENM4, TENT2, TENT4A, TEP1, TEPSIN, TERF2, TERF2IP, TERT, TESK2, TET2,
TEX10, TEX14, TEX22, TFAM, TFAP2A, TFAP2C, TFB1M, TFB2M, TFCP2, TFEB, TFF1, TFF2, TFG, TFIP11, TFPT, TFRC, TGDS, TGFA, TGFB1, TGFB1I1, TGFBI, TGFBR2, TGFBR3, TGIF1, TGIF2,
TGM2, TGS1, TH, THADA, THAP1, THAP10, THAP11, THAP4, THBD, THBS3, THBS4, THEM4, THEM5, THEM6, THG1L, THOC1, THOC2, THOC5, THOC6, THRAP3, THRB, THSD4, THTPA, THUMPD1, THUMPD3,
THYN1, TIA1, TIAL1, TICAM2, TIGD1, TIGD4, TIGD6, TIGD7, TIMCC, TIMM10, TIMM10B, TIMM13, TIMM21, TIMM22, TIMM23, TIMM23B, TIMM29, TIMM44, TIMM50, TIMM8B, TIMM9, TIMMDC1, TINF2, TIPARP, TIPE1,
TIPIN, TIPRL, TJP1, TJP3, TK1, TK2, TKT, TLCD3B, TLE2, TLE6, TLK2, TLL2, TLN1, TLR1, TLR6, TM2D1, TM4SF1, TM6SF2, TM7SF2, TM9SF1, TM9SF3, TM9SF4, TMA16, TMA7, TMBIM1,
TMBIM4, TMBIM6, TMC6, TMC7, TMCO1, TMED1, TMED10, TMED2, TMED5, TMED7, TMED8, TMEM101, TMEM102, TMEM105, TMEM109, TMEM11, TMEM115, TMEM116, TMEM120A, TMEM120B, TMEM127, TMEM128, TMEM129, TMEM131L, TMEM132A,
TMEM134, TMEM138, TMEM14A, TMEM14B, TMEM14C, TMEM150A, TMEM160, TMEM161B, TMEM170A, TMEM179B, TMEM183A, TMEM186, TMEM187, TMEM198, TMEM201, TMEM203, TMEM204, TMEM208, TMEM209, TMEM214, TMEM216, TMEM217, TMEM218, TMEM219, TMEM222,
TMEM230, TMEM232, TMEM234, TMEM240, TMEM242, TMEM243, TMEM245, TMEM248, TMEM256, TMEM256-PLSCR3, TMEM258, TMEM259, TMEM260, TMEM272, TMEM33, TMEM38A, TMEM39A, TMEM41A, TMEM41B, TMEM43, TMEM44, TMEM50B, TMEM53, TMEM59, TMEM68,
TMEM69, TMEM70, TMEM74, TMEM79, TMEM91, TMEM94, TMEM9B, TMF1, TMOD3, TMPPE, TMPRSS3, TMSB10, TMTC2, TMTC3, TMTC4, TMX1, TMX3, TMX4, TNFAIP1, TNFAIP3, TNFRSF1A, TNIP1, TNIP2, TNK2, TNKS2,
TNNC1, TNPO1, TNPO2, TNPO3, TNRC6A, TNRC6B, TNRC6C, TNS1, TNS3, TOB2, TOGARAM1, TOLLIP, TOM1L2, TOMM20, TOMM22, TOMM40L, TOMM5, TOMM6, TOP1MT, TOP2A, TOP2B, TOP3A, TOP3B, TOPORS, TOR1A,
TOR1AIP1, TOR1AIP2, TOR1B, TOR2A, TOR4A, TOX2, TOX4, TP53, TP53I11, TP53I3, TP53TG5, TPBG, TPD52L2, TPGS1, TPM3, TPM4, TPMT, TPP1, TPR, TPRA1, TPRG1, TPRKB, TPST1, TPST2, TPT1,
TPX2, TRA2B, TRABD, TRABD2A, TRAC, TRAF3IP2, TRAF6, TRAF7, TRAK2, TRAPPC1, TRAPPC12, TRAPPC13, TRAPPC14, TRAPPC2, TRAPPC2B, TRAPPC2L, TRAPPC3, TRAPPC4, TRAPPC6A, TRAPPC6B, TRAPPC9, TRAV8-3, TRBV11-3, TRBV13, TRBV30,
TRBV7-2, TRBV7-3, TRDMT1, TREX2, TRIAP1, TRIB1, TRIB2, TRIB3, TRIM13, TRIM16, TRIM16L, TRIM2, TRIM23, TRIM28, TRIM3, TRIM33, TRIM35, TRIM37, TRIM39, TRIM4, TRIM40, TRIM41, TRIM44, TRIM47, TRIM52,
TRIM65, TRIM9, TRIOBP, TRIP13, TRIP4, TRIP6, TRIR, TRMO, TRMT1, TRMT10A, TRMT10B, TRMT10C, TRMT112, TRMT1L, TRMT2A, TRMT44, TRMT5, TRMT6, TRMT61A, TRMT61B, TRMU, TRNAU1AP, TRPC1, TRPC4AP, TRPV2,
TRUB1, TRUB2, TSACC, TSC1, TSC2, TSC22D1, TSC22D3, TSC22D4, TSEN15, TSEN54, TSFM, TSG101, TSGA10, TSKU, TSLIG1, TSLIG3A, TSLIG3B, TSLIG3C, TSN, TSNAX, TSNAX-DISC1, TSNAXIP1, TSPAN1, TSPAN10, TSPAN12,
TSPAN19, TSPAN4, TSR1, TSR2, TSSC4, TSSK3, TSSK6, TSTD3P, TTC1, TTC13, TTC14, TTC16, TTC17, TTC19, TTC23, TTC27, TTC31, TTC32, TTC33, TTC38, TTC4, TTC5, TTC8, TTI1, TTI2,
TTL, TTLL12, TTLL4, TTLL5, TTPAL, TTYH2, TUBA1A, TUBA1B, TUBA1C, TUBB4B, TUBD1, TUBGCP3, TUBGCP5, TUFM, TUT1, TUT7, TVP23B, TVP23C, TWNK, TXLNA, TXN2, TXNDC15, TXNDC16, TXNDC17, TXNDC5,
TXNDC9, TXNL4B, TXNRD1, TXNRD2, TYK2, TYMS, TYSND1, TYW5, U2AF2, U2SURP, UACA, UBA1, UBA2, UBA5, UBA52, UBA6, UBAC1, UBALD1, UBALD2, UBAP2, UBAP2L, UBASH3B, UBB, UBC, UBE2A,
UBE2B, UBE2C, UBE2D1, UBE2D3, UBE2E3, UBE2F, UBE2F-SCLY, UBE2G1, UBE2G2, UBE2H, UBE2I, UBE2J2, UBE2L3, UBE2L6, UBE2N, UBE2Q1, UBE2S, UBE2T, UBE2V1, UBE2W, UBE2Z, UBE3B, UBE3C, UBE4A, UBFD1,
UBIAD1, UBL5, UBOX5, UBP1, UBQLN2, UBQLN4, UBR1, UBR2, UBR4, UBR7, UBTD1, UBTF, UBXN1, UBXN2A, UBXN4, UBXN6, UBXN8, UCHL5, UCK1, UCKL1, UCN2, UCP2, UEVLD, UFC1, UFD1,
UFSP2, UGGT1, UGGT2, UGP2, UGT2A3, UIMC1, ULBP2, ULBP3, ULK4, UMPS, UNC13D, UNC45A, UNC50, UNC93B1, UNK, UNKL, UPF1, UPF2, UPF3B, UPP2, UPRT, UQCC1, UQCC3, UQCC4, UQCC5,
UQCC6, UQCR10, UQCRC2, UQCRH, UQCRQ, URB1, URM1, UROD, USE1, USF1, USF2, USHBP1, USP1, USP10, USP15, USP16, USP19, USP2, USP20, USP24, USP25, USP3, USP30, USP31, USP32,
USP33, USP34, USP35, USP36, USP37, USP38, USP39, USP40, USP42, USP43, USP44, USP47, USP48, USP49, USP53, USP54, USPL1, UST, UTP11, UTP15, UTP18, UTP23, UTP25, UTP3, UTRN,
VAMP1, VAMP7, VAMP8, VAPA, VARS1, VARS2, VASN, VASP, VBP1, VCF1, VCL, VCPIP1, VCPKMT, VDAC2, VDAC3, VEGFB, VEPH1, VEZF1, VEZT, VHL, VIM, VIPAS39, VIRMA, VKORC1, VMA12,
VMA22, VMAC, VMP1, VPS11, VPS13B, VPS16, VPS25, VPS26A, VPS26C, VPS28, VPS33A, VPS35L, VPS36, VPS37C, VPS41, VPS45, VPS4A, VPS4B, VPS50, VPS51, VPS52, VPS53, VPS72, VPS8, VPS9D1,
VRK1, VRK3, VRTN, VSIG10, VTA1, VTI1A, VTI1B, VWA8, VXN, WAPL, WARS1, WASF1, WASF2, WASHC2C, WASHC3, WASHC4, WBP1, WBP11, WBP1L, WBP2, WBP4, WDCP, WDFY1, WDFY2, WDHD1,
WDPCP, WDR1, WDR11, WDR24, WDR25, WDR26, WDR27, WDR3, WDR31, WDR35, WDR36, WDR37, WDR4, WDR41, WDR43, WDR44, WDR45B, WDR46, WDR53, WDR54, WDR55, WDR59, WDR5B, WDR70, WDR74,
WDR81, WDR82, WDR83, WDR83OS, WDR87, WDR89, WDR90, WDTC1, WHR1, WIPI2, WIZ, WNK1, WNK3, WNK4, WNT1, WNT10B, WNT16, WRAP53, WRAP73, WRNIP1, WSB2, WTAP, WWC1, WWC2, WWC3,
WWOX, WWTR1, XAB2, XDH, XPC, XPNPEP1, XPNPEP3, XPO5, XPO6, XPOT, XRCC2, XRCC5, XRN1, XRRA1, XXYLT1, YAE1, YAP1, YARS1, YBEY, YIPF2, YIPF3, YIPF4, YJU2, YJU2B, YKT6,
YME1L1, YPEL3, YPEL5, YRDC, YTHDC2, YTHDF2, YWHAB, YWHAE, YWHAG, YWHAQ, YY1, YY1AP1, ZACN, ZAR1L, ZBED11, ZBED3, ZBED4, ZBED5, ZBTB10, ZBTB11, ZBTB14, ZBTB17, ZBTB18, ZBTB20, ZBTB22,
ZBTB26, ZBTB3, ZBTB33, ZBTB35, ZBTB37, ZBTB38, ZBTB4, ZBTB40, ZBTB43, ZBTB45, ZBTB46, ZBTB5, ZBTB6, ZBTB7A, ZBTB9, ZC2HC1C, ZC3H10, ZC3H12A, ZC3H12C, ZC3H13, ZC3H3, ZC3H6, ZC3HC1, ZC4H2, ZCCHC10,
ZCCHC2, ZCCHC24, ZCCHC4, ZCCHC8, ZCCHC9, ZCWPW1, ZCWPW2, ZDHHC13, ZDHHC14, ZDHHC16, ZDHHC18, ZDHHC19, ZDHHC4, ZDHHC5, ZDHHC6, ZDHHC7, ZER1, ZFAND3, ZFAND4, ZFAT, ZFHX2, ZFP1, ZFP14, ZFP36L1, ZFP37,
ZFP41, ZFP62, ZFP82, ZFP90, ZFP91, ZFP91-CNTF, ZFPL1, ZFR, ZFYVE1, ZFYVE16, ZFYVE19, ZFYVE26, ZFYVE28, ZFYVE9, ZGPAT, ZHX1, ZHX1-C8orf76, ZHX3, ZIC2, ZKSCAN1, ZKSCAN3, ZKSCAN5, ZKSCAN8, ZMAT1, ZMAT2,
ZMAT3, ZMAT5, ZMIZ1, ZMIZ2, ZMPSTE24, ZMYM3, ZMYM4, ZMYND19, ZMYND8, ZNF101, ZNF106, ZNF112, ZNF114, ZNF12, ZNF133, ZNF134, ZNF136, ZNF140, ZNF142, ZNF143, ZNF146, ZNF155, ZNF16, ZNF160, ZNF165,
ZNF169, ZNF17, ZNF175, ZNF18, ZNF180, ZNF181, ZNF184, ZNF185, ZNF189, ZNF195, ZNF197, ZNF2, ZNF20, ZNF202, ZNF205, ZNF211, ZNF212, ZNF217, ZNF219, ZNF221, ZNF223, ZNF224, ZNF225, ZNF226, ZNF227,
ZNF23, ZNF230, ZNF234, ZNF235, ZNF239, ZNF25, ZNF250, ZNF251, ZNF263, ZNF264, ZNF268, ZNF276, ZNF277, ZNF280D, ZNF282, ZNF284, ZNF286A, ZNF286B, ZNF292, ZNF3, ZNF30, ZNF300, ZNF304, ZNF317, ZNF324,
ZNF324B, ZNF326, ZNF331, ZNF333, ZNF335, ZNF337, ZNF33B, ZNF34, ZNF343, ZNF345, ZNF35, ZNF350, ZNF354A, ZNF358, ZNF383, ZNF384, ZNF385A, ZNF394, ZNF398, ZNF408, ZNF41, ZNF410, ZNF416, ZNF417, ZNF419,
ZNF420, ZNF425, ZNF432, ZNF436, ZNF438, ZNF443, ZNF444, ZNF446, ZNF45, ZNF451, ZNF460, ZNF473, ZNF474, ZNF48, ZNF484, ZNF485, ZNF487, ZNF490, ZNF497, ZNF500, ZNF507, ZNF512, ZNF514, ZNF517, ZNF524,
ZNF527, ZNF529, ZNF530, ZNF540, ZNF543, ZNF546, ZNF547, ZNF548, ZNF549, ZNF552, ZNF554, ZNF555, ZNF557, ZNF558, ZNF561, ZNF564, ZNF565, ZNF566, ZNF567, ZNF568, ZNF569, ZNF57, ZNF570, ZNF571, ZNF572,
ZNF573, ZNF574, ZNF576, ZNF579, ZNF580, ZNF581, ZNF584, ZNF585A, ZNF585B, ZNF586, ZNF587B, ZNF593, ZNF598, ZNF605, ZNF606, ZNF609, ZNF614, ZNF615, ZNF616, ZNF621, ZNF622, ZNF623, ZNF624, ZNF627, ZNF628,
ZNF629, ZNF638, ZNF644, ZNF646, ZNF653, ZNF654, ZNF664, ZNF668, ZNF672, ZNF675, ZNF684, ZNF687, ZNF688, ZNF689, ZNF69, ZNF696, ZNF697, ZNF7, ZNF707, ZNF709, ZNF71, ZNF721, ZNF74, ZNF740, ZNF749,
ZNF75A, ZNF76, ZNF764, ZNF768, ZNF77, ZNF770, ZNF771, ZNF772, ZNF774, ZNF775, ZNF776, ZNF778, ZNF785, ZNF787, ZNF790, ZNF791, ZNF8, ZNF805, ZNF821, ZNF823, ZNF829, ZNF83, ZNF839, ZNF841, ZNF843,
ZNF846, ZNF850, ZNF852, ZNF860, ZNF862, ZNF875, ZNF91, ZNFX1, ZNHIT2, ZNRD2, ZNRF1, ZPR1, ZRANB2, ZRANB3, ZSCAN10, ZSCAN12, ZSCAN2, ZSCAN20, ZSCAN22, ZSCAN25, ZSCAN30, ZSCAN5A, ZSCAN9, ZSWIM1, ZSWIM3,
ZSWIM5, ZSWIM7, ZSWIM9, ZUP1, ZW10, ZWILCH, ZWINT, ZYG11A, ZZEF1, ZZZ3
